Organism: Homo sapiens
Source: GenCC gene-disease validity submissions

Genes (1):
- DACT1 (dishevelled binding antagonist of beta catenin 1): limited (autosomal dominant, Ambry Genetics); limited (autosomal dominant, Labcorp Genetics (formerly Invitae)) PMID:19701191 PMID:22610794; limited (unknown, Labcorp Genetics (formerly Invitae)) PMID:28054444; limited (autosomal dominant, G2P) PMID:22610794 PMID:28054444; 1 more

Disease: Townes-Brocks syndrome 2
Identifier: MONDO:0054582
